CGS9895
Homo sapiens, Probes & Drugs

Targets (16):
- GABRE (gamma-aminobutyric acid type A receptor subunit epsilon): biochemical pActivity 10.0
- GABRG1 (gamma-aminobutyric acid type A receptor subunit gamma1): biochemical pActivity 10.0
- GABRB2 (gamma-aminobutyric acid type A receptor subunit beta2): biochemical pActivity 10.0
- GABRA2 (gamma-aminobutyric acid type A receptor subunit alpha2): biochemical pActivity 10.0
- GABRG3 (gamma-aminobutyric acid type A receptor subunit gamma3): biochemical pActivity 10.0
- GABRQ (gamma-aminobutyric acid type A receptor subunit theta): biochemical pActivity 10.0
- GABRP (gamma-aminobutyric acid type A receptor subunit pi): biochemical pActivity 10.0
- GABRD (gamma-aminobutyric acid type A receptor subunit delta): biochemical pActivity 10.0
- GABRA4 (gamma-aminobutyric acid type A receptor subunit alpha4): biochemical pActivity 10.0
- GABRB3 (gamma-aminobutyric acid type A receptor subunit beta3): biochemical pActivity 10.0
- GABRA6 (gamma-aminobutyric acid type A receptor subunit alpha6): biochemical pActivity 10.0
- GABRA3 (gamma-aminobutyric acid type A receptor subunit alpha3): biochemical pActivity 10.0
- GABRB1 (gamma-aminobutyric acid type A receptor subunit beta1): biochemical pActivity 10.0
- GABRA1 (gamma-aminobutyric acid type A receptor subunit alpha1): biochemical pActivity 10.0
- GABRG2 (gamma-aminobutyric acid type A receptor subunit gamma2): biochemical pActivity 10.0
- GABRA5 (gamma-aminobutyric acid type A receptor subunit alpha5): biochemical pActivity 10.0
